Organism: Caenorhabditis elegans
Source: Alliance of Genome Resources disease annotations
Evidence codes: IEA electronic annotation

Associated genes (1):
- tbc-20 (Rab-GAP TBC domain-containing protein): implicated via orthology, IEA based on TBC1D20 (Hsa), Tbc1d20 (Mmu)

Disease: Warburg micro syndrome 4
A Warburg micro syndrome that has material basis in autosomal recessive inheritance of homozygous or compound heterozygous mutation in the TBC1D20 gene on chromosome 20p13.
Identifier: DOID:0110719
Synonyms: micro syndrome 4; WARBM4
Parent terms: is a Warburg micro syndrome
